Organism: Homo sapiens
Source: Enrichr library Rare Diseases AutoRIF ARCHS4 Predictions
Set type: genes associated with a disease
Resource: https://amp.pharm.mssm.edu/geneshot/

Genes (200):
ABCD1, ACP2, ACP5, ACSL1, ADA2, ADGRE2, ADORA2A, AMPD3, ANXA11, AOAH, AP5B1, APOBR, ARAP1, ARHGAP31, BCL3, C1QA, C1QC, C3AR1, C5AR1, CAPG, CAPZB, CASP5, CCR1, CCR5, CCRL2,
CD14, CD163, CD274, CD4, CD40, CD68, CEBPB, CHMP4B, CMKLR1, CREG1, CSF1R, CTSA, CTSB, CTSD, CTSL, CTSS, CTSZ, CXCL16, CXCL3, CYBA, CYBB, DHX58, DRAM1, EFHD2, EHBP1L1,
EHD1, ELF4, ELL, EMILIN2, ENG, FCER1G, FCGRT, FERMT3, FLVCR2, FOLR2, FOSL2, FTH1, FTL, FURIN, GAA, GBP2, GM2A, GNAI2, GNS, GPR84, GRAMD1A, GRINA, GRN, HCK, HELZ2,
HEXB, HK3, ICAM1, IER3, IFI30, IFNGR2, IL10RA, IL13RA1, IL1B, IL1RN, IRAK2, IRF5, ITGAX, LACTB, LAMP1, LAPTM5, LGALS9, LGMN, LHFPL2, LILRB1, LILRB2, LILRB3, LILRB4, LILRB5, LITAF,
LRP10, LYN, MAN2B1, MAP2K3, MAPKAPK2, METRNL, MGAT1, MMP19, MMP9, MOB3C, MSC, MVP, MYO9B, NCF2, NFKB1, NFKB2, NFKBIE, NINJ1, NOD2, NPC2, NPL, NR1H3, NUCB1, OGFR, OSCAR,
PFKFB3, PIK3AP1, PIK3R5, PILRA, PIM3, PLAUR, PLEKHM2, PLEKHO1, PLEKHO2, PPIF, PPP1R18, PRKCD, PSAP, PTPN1, RAB20, RAB35, RAB5C, RAB7B, RAPGEF1, RELB, RHOG, RIPK1, RNASE1, RNF19B, RPS6KA1,
S100A11, SBNO2, SECTM1, SERPINB8, SIGLEC1, SIGLEC9, SIRPA, SLAMF7, SLC15A3, SLC2A6, SLC43A2, SOCS3, SOD2, SPHK1, SPI1, SPSB1, SQOR, SRC, STAB1, STK40, STX11, STXBP2, TBXAS1, TCIRG1, THEMIS2,
TICAM1, TLN1, TLR2, TLR4, TLR8, TMBIM1, TMEM127, TNF, TNFAIP2, TNFRSF14, TNFRSF1A, TNFRSF1B, TNIP1, TOM1, TPP1, TRAF1, TRIM25, TRIP10, TSPO, TYMP, TYROBP, UNC93B1, VASP, VSIG4, ZC3H12A

Gene list: PROSTAGLANDIN-ENDOPEROXIDE SYNTHASE DEFICIENCY
